Organism: Homo sapiens
Source: DISEASES (Jensen lab), knowledge channel; confidence from 1 to 5

Genes annotated directly (1):
- SCN4A (sodium voltage-gated channel alpha subunit 4): confidence 5, MedlinePlus

Term: paramyotonia congenita of Von Eulenburg
A neuromuscular disease characterized by onset in infancy or early childhood of bouts of myotonia and muscle weakness that are increased by cold exposure that has material basis in heterozygous mutation in the SCN4A gene on chromosome 17q23.3.
Identifier: DOID:0111538
Synonyms: Eulenburg disease; myotonia congenita intermittens; paralysis periodica paramyotonica; PARAMYOTONIA CONGENITA; PMC; Von Eulenburg paramyotonia congenita
Parent terms: is a autosomal dominant disease; is a myotonic disease
